Organism: Homo sapiens
Source: HGNC gene groups

Members (7):
- AGRN (agrin)
- CD44 (CD44 molecule (IN blood group))
- CSPG4 (chondroitin sulfate proteoglycan 4)
- HSPG2 (heparan sulfate proteoglycan 2)
- SMC3 (structural maintenance of chromosomes 3)
- SRGN (serglycin)
- TGFBR3 (transforming growth factor beta receptor 3)

Further genes annotated to more specific terms (31):
- GPC6 (glypican 6)
- COL9A3 (collagen type IX alpha 3 chain)
- SDC3 (syndecan 3)
- OGN (osteoglycin)
- FMOD (fibromodulin)
- COL9A1 (collagen type IX alpha 1 chain)
- BCAN (brevican)
- BGN (biglycan)
- ASPN (asporin)
- GPC5 (glypican 5)
- COL9A2 (collagen type IX alpha 2 chain)
- COL12A1 (collagen type XII alpha 1 chain)
- GPC3 (glypican 3)
- GPC1 (glypican 1)
- SDC4 (syndecan 4)
- SDC1 (syndecan 1)
- NCAN (neurocan)
- PRELP (proline and arginine rich end leucine rich repeat protein)
- VCAN (versican)
- COL15A1 (collagen type XV alpha 1 chain)
- LUM (lumican)
- PODN (podocan)
- CHAD (chondroadherin)
- OMD (osteomodulin)
- GPC2 (glypican 2)
- GPC4 (glypican 4)
- SDC2 (syndecan 2)
- EPYC (epiphycan)
- ACAN (aggrecan)
- DCN (decorin)
- KERA (keratocan)

Gene group: Proteoglycans
Protein containing one or more covalently linked and usually sulfated glycosaminoglycans, (e.g., chondroitin sulfate, dermatan sulfate, heparan sulfate, heparin, keratan sulfate). Glycosaminoglycans are polysaccharides made of repeating disaccharides (usually 40-100 times), which consist of uronic acid (or galactose) and hexosamines. Aggrecan, for example, is the major component in articular cartilage.
Identifier: HGNC group 570
Child terms with annotated genes: Syndecans (SDC) (4); Glypicans (GPC) (6); Small leucine rich repeat proteoglycans (12); Hyalectan proteoglycans (4); Collagen proteoglycans (5)
